Organism: Homo sapiens
Source: Enrichr library Jensen DISEASES
Set type: genes associated with a disease
Resource: http://diseases.jensenlab.org/

Genes (14):
TBC1D9 XIRP2 FAM184B FAF1 SECTM1 COL24A1 TRAPPC2B IHH B4GALT6 GALNT13 WRNIP1 MECR NCDN ACAN

Set: Osteochondrosis
